Transcription factor: ZNF212 (zinc finger protein 212)
Species: Homo sapiens
Database: ChEA3 tissue library, ovary
Content: genes co-expressed with the factor in samples of this tissue

Co-expressed genes (300):
ZNF282, FOXD4, ALX4, KRABD3, ZNF786, FOXP4, TMEM132E, ARX, RP11-697E2.12, RP11-496I2.7, C1QL4, PCDH8, LRRC4B, NRXN2, KCNC1, RP11-736N17.11, CMTM5, FOXD4L1, SEMA3G, FLRT1, GRK1, TPBGL, GPR20, PCDHA2, HOXD13,
MAFIP, RP11-49P4.7, MXRA5Y, AC112497.1, VAX2, C1QTNF4, PRRT4, TEDC2, ROR2, ZNF648, RTN4R, GLI2, ADRA1D, ESPNL, VWFP1, CENPVL3, CGB1, DIO3, RAX2, RHBDL1, PDIA4, PAX2, NAA60, MAG, ZNF703,
GLIS2, HNRNPA3, RP11-496I2.4, SLIT1, TECPR2, DVL3, CCDC78, RP13-395E19.2, ZNF598, RBMXL3, PCGF2, NHLRC4, AP000344.4, DNAAF5, SPSB3, SIX6, PFN3, CCDC71, PCDHA1, CD248, GPRC5B, VASN, ARMC5, ZNF425, GARS1P1,
RPL5P7, TELO2, SSPOP, BRI3P1, NRGN, TRIL, SOX21, MLST8, EBLN1, RP1-137F1.3, MEN1, ZBTB12, PCDHB18P, SYNGR4, LRRTM1, RP11-335E8.1, FUS, ZNF414, AL034550.1, PDK2, MCM2, RCOR2, LGI3, KATNB1, RNF26,
DPYSL4, CCNF, TSSK2, NRTN, RP11-670N15.2, CASKIN1, ZNF205, ST8SIA2, CHTF18, E4F1, HOXD11, CHRNA1, AC005336.5, VN1R25P, TCF3, TCF7L1, RP11-231C14.6, MED12, AC004840.8, KCNF1, RP11-460E7.8, RP11-325L12.3, AC009336.19, GOLGA2P8, SLC22A12,
MAPK8IP3, OAF, RP11-46I1.2, PKDCC, SCN5A, RP11-644F5.12, RNPS1, KCNH2, CTB-180A7.8, ATP2B3, FAM171A2, PRKAR1B, H3C6, ZNF358, EEF1B2P7, SV2C, MAGEL2, RIPPLY1, GPSM1, LHX1, AC007389.1, PPY2P, FGFR1, DLX4, LLGL1,
B4GALNT4, POLR2A, GDF5, ASB12, NELFB, CTNNA2, MATN4, KCND3, BCAN, XAB2, NR5A1, SLC7A8, ENHO, GSTP1P1, GPR45, TTYH2, PYY, RP4-800G7.2, CYP26B1, RAB6B, AC092162.2, RP11-293B20.2, FZD2, FOXG1, PRPF19,
AC010975.2, TCEA2, DDX54, AP002884.2, RNF187, SIVA1, TNRC18, FBXL12, NALF2, PHC1P1, BTBD17, KCNA5, RP11-215D10.1, AC009517.2, ZNF668, NACAD, SH3BP5L, RAB11B, GRM4, WDR25, DUXAP6, FAM27E2, ADGRB2, HNRNPM, FAM181A,
RP11-671M22.4, DTX1, ALK, KCNG3, H4C10P, RPSAP20, KCP, ZIC4, SMPD4, OR7E31P, TMEM108, GLYR1, CPXM1, MCCD1P2, WNT9A, QSOX2, PTPN23, RP11-66N11.6, CACNG5, LA16C-306E5.2, LSM14B, AP000593.5, ATP6V0E2, DNPH1, NUDT16L1,
AC093838.4, CDIP1, DUSP9, HS6ST1P1, ARHGEF17, TSC2, REPIN1, XKR8, EFNB1, DLX3, PLXNA2, SALL2, NOTCH3, PKMYT1, INTS1, WDR6, ATP4A, NTN3, NTHL1, CRAMP1, NT5DC2, SCARF2, RP11-747H12.4, GFER, ODC1,
SIAH3, ADAMTS10, CLCP1, AC079112.1, PRAF2, SNHG33, RP11-505K1.1, METTL26, RP11-834C11.12, TBL3, PCDHA7, SLC18A3, UHRF1, VPS37D, RPL36P18, NUCLEOLIN, GM2AP1, PDZD4, ZNF618, RP11-552E4.5, CAMK2N2, CNP, TBKBP1, TMEM121B, SLC60A1,
NDN, LTB4R2, RP11-183E9.2, DACT2, PTCHD3P2, SNRNP200, CENPVL1, RP11-141O19.1, HOXD9, THOC6, ISYNA1, FOXO3B, TTYH3, SPINDOC, ZNF783, EHMT2, FAM241B, CPNE1, SLC4A2, GPR162, PTPRS, RPRM, IGLL1, PRKACG, FGD1
